BALSALAZIDE
Homo sapiens, DGIdb

Targets (4):
- ALOX5 (arachidonate 5-lipoxygenase): TdgClinicalTrial
- PPARG (peroxisome proliferator activated receptor gamma): TdgClinicalTrial
- PTGS1 (prostaglandin-endoperoxide synthase 1): TdgClinicalTrial
- PTGS2 (prostaglandin-endoperoxide synthase 2): TdgClinicalTrial
